microRNA set: positive regulation of focal adhesion assembly (GO:0051894)
Species: Mus musculus
Database: miEAA, GO Annotations indirect mature

microRNAs (66):
mmu-let-7b-5p, mmu-miR-106a-5p, mmu-miR-124-3p, mmu-miR-125b-2-3p, mmu-miR-126a-3p, mmu-miR-129-5p, mmu-miR-1298-5p, mmu-miR-136-5p, mmu-miR-140-5p, mmu-miR-146a-5p, mmu-miR-148a-3p, mmu-miR-149-5p, mmu-miR-150-5p, mmu-miR-155-5p, mmu-miR-15a-5p, mmu-miR-16-5p, mmu-miR-17-3p, mmu-miR-17-5p, mmu-miR-181a-5p, mmu-miR-1892, mmu-miR-1983, mmu-miR-19b-3p, mmu-miR-1b-3p, mmu-miR-200a-3p, mmu-miR-20a-5p,
mmu-miR-20b-5p, mmu-miR-223-3p, mmu-miR-224-5p, mmu-miR-23b-3p, mmu-miR-23b-5p, mmu-miR-24-3p, mmu-miR-27a-3p, mmu-miR-27b-3p, mmu-miR-297a-5p, mmu-miR-29b-3p, mmu-miR-301b-3p, mmu-miR-30d-5p, mmu-miR-30e-5p, mmu-miR-324-3p, mmu-miR-329-3p, mmu-miR-340-5p, mmu-miR-343, mmu-miR-3473c, mmu-miR-34b-5p, mmu-miR-3572-3p, mmu-miR-362-3p, mmu-miR-362-5p, mmu-miR-381-3p, mmu-miR-3964, mmu-miR-3971,
mmu-miR-412-3p, mmu-miR-425-5p, mmu-miR-466f-3p, mmu-miR-466i-3p, mmu-miR-494-3p, mmu-miR-499-5p, mmu-miR-532-3p, mmu-miR-539-3p, mmu-miR-541-5p, mmu-miR-670-5p, mmu-miR-741-3p, mmu-miR-743a-3p, mmu-miR-743b-3p, mmu-miR-7b-5p, mmu-miR-9-5p, mmu-miR-93-5p
